Relations of Homo sapiens CPXCR1 in curated interaction databases, through Pathway Commons

CPXCR1 interacts with CHMP3 (BioGRID) [PMID 33961781]; DDI2 (BioGRID) [PMID 33961781]; HDGFL3 (BioGRID) [PMID 33961781]; HNF1A (BIND) [PMID 14988562]; TUBB2B (BioGRID) [PMID 33961781]; VTA1 (BioGRID) [PMID 33961781].